peptidyl-tyrosine dephosphorylation
Escherichia coli K-12, Gene Ontology annotations

The removal of phosphoric residues from peptidyl-O-phospho-tyrosine to form peptidyl-tyrosine.

Identifier: GO:0035335
Parent terms: is a protein dephosphorylation
Aspect: biological process
Evidence codes: IMP mutant phenotype

Genes annotated directly (1):
- etp (phosphotyrosine-protein phosphatase Etp): acts upstream of or within, IMP PMID:12657060
